# positive regulation of hematopoietic stem cell proliferation (GO:1902035)

Organism: Homo sapiens
Source: miEAA, GO Annotations indirect mature

microRNAs (108):
hsa-miR-3652, hsa-miR-124-3p, hsa-miR-500b-3p, hsa-miR-128-3p, hsa-miR-1273h-5p, hsa-miR-3152-3p, hsa-miR-6086, hsa-miR-3614-5p, hsa-miR-1255a, hsa-miR-185-5p, hsa-miR-29a-5p, hsa-miR-20a-5p, hsa-miR-4684-3p, hsa-miR-186-3p, hsa-miR-7151-3p, hsa-miR-106a-5p, hsa-miR-142-3p, hsa-miR-6765-5p, hsa-miR-6500-3p, hsa-miR-5589-5p, hsa-miR-3681-3p, hsa-miR-6773-3p, hsa-miR-455-3p, hsa-miR-511-5p, hsa-miR-4306,
hsa-miR-6830-3p, hsa-miR-1910-3p, hsa-miR-20b-5p, hsa-miR-143-5p, hsa-miR-3664-5p, hsa-miR-3934-5p, hsa-miR-6499-3p, hsa-miR-377-5p, hsa-miR-3149, hsa-miR-4430, hsa-let-7g-3p, hsa-miR-3197, hsa-miR-150-5p, hsa-miR-3689b-3p, hsa-miR-6780a-5p, hsa-miR-6823-3p, hsa-miR-519d-3p, hsa-miR-302a-3p, hsa-miR-512-3p, hsa-miR-4756-3p, hsa-miR-6506-5p, hsa-miR-373-3p, hsa-let-7a-2-3p, hsa-miR-6879-3p, hsa-miR-4639-3p,
hsa-miR-302c-3p, hsa-miR-520g-3p, hsa-miR-4257, hsa-miR-302e, hsa-miR-143-3p, hsa-miR-6511a-5p, hsa-miR-526b-3p, hsa-miR-484, hsa-miR-216a-3p, hsa-miR-93-5p, hsa-miR-3689c, hsa-miR-215-3p, hsa-miR-6779-5p, hsa-miR-106b-5p, hsa-miR-3689a-3p, hsa-miR-7851-3p, hsa-miR-552-3p, hsa-miR-562, hsa-miR-129-1-3p, hsa-miR-3135b, hsa-miR-520a-3p, hsa-miR-5693, hsa-miR-17-5p, hsa-miR-4642, hsa-miR-4797-5p,
hsa-miR-4731-5p, hsa-miR-6088, hsa-miR-520c-3p, hsa-miR-4280, hsa-miR-6504-3p, hsa-miR-5089-5p, hsa-miR-302b-3p, hsa-miR-6794-3p, hsa-miR-3192-5p, hsa-miR-6787-3p, hsa-miR-504-3p, hsa-miR-6736-3p, hsa-miR-2467-3p, hsa-miR-4719, hsa-miR-5698, hsa-miR-520h, hsa-miR-3177-5p, hsa-miR-302d-3p, hsa-miR-548an, hsa-miR-520e-3p, hsa-miR-520d-3p, hsa-miR-5582-5p, hsa-miR-1255b-5p, hsa-miR-2114-3p, hsa-miR-122-5p,
hsa-miR-520b-3p, hsa-miR-4770, hsa-miR-106a-3p, hsa-miR-30b-3p, hsa-miR-4694-5p, hsa-miR-372-3p, hsa-miR-449b-3p, hsa-miR-619-5p
